Organism: Homo sapiens
Source: Enrichr library ARCHS4 Cell-lines
Set type: genes most highly and specifically expressed in a cell line or tissue across uniformly processed public RNA-seq samples
Resource: http://amp.pharm.mssm.edu/archs4

Genes (2395):
ABCA10 ABCA12 ABCA2 ABCC8 ABCG1 ABCG2 ABHD17AP1 ABI3 ACAP1 ACRBP ACTA1 ACTA2 ACTBP1 ACTBP11 ACTBP14 ACTBP2 ACTBP6 ACTBP7 ACTBP8 ACTBP9 ACTG1P1 ACTG1P10 ACTG1P12 ACTG1P14 ACTG1P15
ACTG1P16 ACTG1P19 ACTG1P21 ACTG1P23 ACTG1P3 ACTG1P4 ACTN4P2 ADAM1A ADAM22 ADAM23 ADAM3B ADAM8 ADAMTS15 ADCY4 ADCY7 ADGRA3 ADGRB1 ADGRB2 ADGRD1 ADGRE1 ADGRF3 ADM5 ADPRH ADRA1B ADRA2B
ADTRP AEBP1 AGAP2 AGBL2 AGBL4 AGER AGFG2 AGGF1P1 AGGF1P10 AGGF1P2 AGGF1P3 AGKP1 AGPAT3 AGPAT4 AIM2 AIRE AK4P1 AKAP13 AKAP8P1 AKNA AKR1B1P4 AKR7A2P1 ALDOAP1 ALDOAP2 ALG1L13P
ALG1L2 ALG1L6P ALG3P1 ALOX12B ALOX15P2 ALOX5AP ALOXE3 AMD1P3 AMDHD1 AMER2 AMH AMY1A AMY1B AMZ1 ANGPTL4 ANGPTL6 ANKRD18A ANKRD18B ANKRD18CP ANKRD18DP ANKRD19P ANKRD20A18P ANKRD24 ANKRD26P3 ANKRD29
ANKRD33B ANKRD44 ANKRD63 ANO1 ANO7 ANO9 ANP32AP1 ANP32BP1 ANP32BP3 ANP32CP ANXA6 AP1M1 APBA2 APBB1IP APOBEC3D APOBEC3F APOBEC3G APOBEC3H APOBEC4 APOBR ARAP1 ARB2BP ARF1P2 ARHGAP15 ARHGAP19-SLIT1
ARHGAP24 ARHGAP30 ARHGAP31 ARHGAP33 ARHGAP4 ARHGAP6 ARHGDIB ARHGEF4 ARHGEF7 ARHGEF9 ARID3C ARID5A ARMC12 ARMCX4 ARNT2 ARPC3P5 ARPC4-TTLL3 ASB2 ASCL1 ASIC1 ASIC2 ASS1P1 ASS1P11 ASS1P7 ASTL
ASXL1 ATF4P4 ATG16L2 ATP12A ATP13A4 ATP1A3 ATP1A4 ATP2B3 ATP5MC2P3 ATP8B4 ATXN1 ATXN7L1 AVPR2 B3GNT2 B4GALNT1 BACH2 BAIAP2L1 BAK1P2 BARHL1 BATF BATF3 BCAN BCAP31P1 BCAS2P2 BCL11B
BCL2 BCL2A1 BCOR BCRP5 BEGAIN BEND3P2 BEND5 BEX5 BFSP2 BHLHE22 BICD1P1 BICD2 BICDL1 BIN1 BIRC3 BIRC7 BMP8A BMPR1AP2 BNIP3P1 BNIP3P4 BRD9P2 BRWD1P2 BTBD19 BTF3P4 BTF3P7
BTG2 BTN3A2 BTN3A3 BTNL3 BTNL8 C1QB C1QBPP2 C2CD4D CA11 CA15P1 CA2 CACNA1C CACNA1D CACNA1F CACNA1I CACNA1S CACNA2D3 CADM1 CALCB CALML3 CAMK1D CAMK4 CAP2P1 CAPN11 CAPN3
CARD11 CARD8 CARMIL2 CARMIL3 CARNS1 CASQ1 CATSPERQ CAVIN3 CBLN3 CBR3 CBX3P9 CBY3 CCDC102A CCDC136 CCDC179 CCDC197 CCDC74A CCDC74B CCDC88B CCDC88C CCER2 CCHCR1 CCL1 CCL17 CCL3
CCL3L1 CCL3L3 CCL3P1 CCL4 CCL4L2 CCL5 CCM2L CCN3 CCNA1 CCND2 CCNQP1 CCR3 CCR4 CCR5 CCR7 CCR8 CCT4P2 CCT8L1P CD2 CD200R1 CD22 CD226 CD27 CD300LG CD37
CD3E CD4 CD48 CD5 CD52 CD53 CD5L CD6 CD69 CD70 CD72 CD74 CD80 CD82 CD86 CD93 CDAN1 CDC42P6 CDH24 CDH7 CDK5R2 CDRT15L2 CDRT4 CDY4P CEACAM16
CEACAM19 CELF6 CELSR3 CENPUP2 CEP68 CETP CFAP126 CFAP45 CFAP46 CFAP57 CFLAR CGB7 CHCHD4P3 CHCHD4P4 CHD7 CHD9 CHI3L1 CHIT1 CHKB-CPT1B CHMP4BP1 CHN1 CHRNA6 CHRNG CHST2 CHST4
CHTF8P1 CICP9 CIDEB CIITA CIMAP1B CIMAP2 CKS1BP3 CLCN4 CLCNKA CLDN18 CLDN34 CLDND2 CLEC17A CLEC2D CLECL1 CLIC5 CLIC6 CLIP2 CLK3 CLPSL2 CLRN3 CLSTN3 CLUHP10 CLUHP4 CLVS1
CMA1 CMAHP CMTM1 CNGA4 CNN2P9 CNTRL COL11A2 COL15A1 COL16A1 COL22A1 COL3A1 COL4A3 COL4A4 COL6A4P2 COL9A2 CORO1A COX20P2 COX6A1P2 COXFA4L2 CPAP CPLX3 CPM CPNE7 CPT1B CPXM1
CR2 CRACDL CRACR2A CRIP1 CRLF2 CRMP1 CSF2RB CSNK1E CSNK2A3 CSPG4P11 CSPG4P5 CT45A6 CT62 CTAGE6 CTLA4 CTSLP1 CTSS CTSW CX3CR1 CXCL13 CXCR3 CXCR4 CXCR6 CYCSP38 CYP19A1
CYP2D6 CYP2D7 CYP2D8P CYS1 CYTH4 CYTIP DAPK1 DAPL1 DAPP1 DCC DCDC2B DCP1A DCP1B DDB2 DDX11 DDX12P DDX3Y DDX43P3 DEF6 DENND10P1 DENND1C DENND3 DENND4A DENND6B DGKA
DGKG DHRS4L1 DHRS4L2 DIRC1 DLGAP1 DLK2 DLL4 DLX6 DMC1 DMGDH DMRT1 DMRT2 DMXL2 DNAH1 DNAH12 DNAI2 DNAJB5 DNAJC8P1 DND1P1 DNM1P28 DNM1P34 DOCK10 DOCK2 DOCK8 DOK2
DOT1L DPP7 DPRXP4 DPYSL3 DRD2 DRP2 DSCAML1 DSE DTHD1 DTX2P1 DUSP15 DUSP2 DUSP4 DUSP5P1 DYNLT4 E2F3P1 EBF1 EBI3 ECM1P1 ECM1P2 EDA2R EDARADD EDEM1 EDN2 EEF1A1P1
EEF1A1P10 EEF1A1P11 EEF1A1P12 EEF1A1P13 EEF1A1P14 EEF1A1P15 EEF1A1P16 EEF1A1P17 EEF1A1P19 EEF1A1P2 EEF1A1P21 EEF1A1P22 EEF1A1P24 EEF1A1P25 EEF1A1P26 EEF1A1P27 EEF1A1P28 EEF1A1P29 EEF1A1P3 EEF1A1P30 EEF1A1P32 EEF1A1P33 EEF1A1P34 EEF1A1P36 EEF1A1P38
EEF1A1P4 EEF1A1P42 EEF1A1P7 EEF1A1P8 EEF1A1P9 EEF1B2P1 EEF1B2P2 EEF1DP3 EEF1DP7 EEF1E1-BLOC1S5 EEF1GP2 EEF1GP3 EEF1GP4 EEF1GP5 EEF1GP7 EEF1GP8 EFEMP2 EFL1P1 EGFEM1P EGLN1P1 EGLN3P1 EGR1 EGR2 EGR3 EHD4
EIF1AY EIF3FP3 EIF3LP1 EIF3LP2 EIF3LP3 EIF4A1P7 EIF4A2P4 EIF4BP2 EIF4BP3 EIF4BP7 EIF4BP8 EIF4BP9 EIF4HP1 EIF5P1 ELFN1 ELMO1 EMID1 EML2 EMX1 ENDOU ENO2 ENO3 ENPP2 ENPP7P12 ENPP7P2
ENPP7P4 ENSAP2 ENTPD1 ENTPD8 ENTR1P1 EPHA7 EPHX2 ERICH1 ERMN ERVV-1 ERVV-2 ESR1 ESRRAP1 ETS1 ETV3L ETV6 EVC EVC2 EVL EXD3 F5 F8 F8A3 FABP4 FABP5P1
FABP5P10 FABP5P12 FABP5P2 FABP6 FAHD2CP FAM167A FAM169BP FAM174B FAM186B FAM220CP FAM234B FAM43A FAM78A FAM86EP FAM86FP FAM86GP FAM86HP FAM86KP FAM86LP FAM90A1 FAM90A11 FAM90A26 FANK1 FAT2 FAUP1
FAUP2 FBLN5 FBRS FBXL8 FBXO10 FBXO41 FBXO43 FBXW10 FCER2 FCGBP FCGR2B FCGR2C FCGR3A FCGR3B FCHO1 FCRLA FCRLB FDPSP3 FDX1P1 FDX1P2 FDXR FEN1P1 FER1L6 FERMT3 FEV
FGD3 FGF14 FGFR1 FGGY FGR FHOD1 FHOD3 FKBP4P1 FLI1 FLRT1 FLVCR2 FLYWCH1 FMNL1 FMNL3 FMO7P FNBP1 FNBP1P1 FNDC9 FOXB1 FOXD4 FOXD4L1 FOXD4L6 FOXI2 FOXN3 FOXO6
FOXP1 FOXP2 FOXP3 FRMPD2 FRMPD2B FRMPD4 FSBP FSCN2 FTH1P1 FTH1P15 FTH1P22 FTH1P4 FUT7 FXYD6 FYN GABBR1 GAD1 GADD45B GALM GALNT12 GALNT18 GALR2 GANC GAPDHP2 GAPDHP21
GAPDHP23 GAPDHP25 GAPDHP27 GAPDHP29 GAPDHP31 GAPDHP32 GAPDHP37 GAPDHP38 GAPDHP40 GAPDHP44 GAPDHP46 GAPDHP47 GAPDHP58 GAPDHP60 GAPDHP61 GAPDHP63 GAPDHP64 GAPDHP65 GAPDHP66 GAPDHP67 GAPDHP68 GAPDHP69 GAPDHP70 GAPDHP71 GAPDHP72
GAPDHP73 GAPDHP76 GARIN4 GARIN5B GAS2 GAS7 GATA3 GBA1LP GBA3 GDPD4 GEM GGT1 GGT2P GGTA2P GGTLC2 GIGYF1 GIMAP2 GIMAP8 GIPR GLCCI1 GLIPR2 GLP1R GLRA2 GMFG GMIP
GNA15 GNAI2 GNG2 GNGT2 GNRHR2P1 GOLGA2P10 GOLGA2P2Y GOLGA2P5 GOLGA2P7 GOLGA6L10 GOLGA6L3P GOLGA6L6 GOLGA8G GOLM2P1 GP1BA GPR101 GPR132 GPR15 GPR171 GPR183 GPR19 GPR25 GPR35 GPR52 GPR55
GPR75-ASB3 GPR84 GPRIN3 GPSM3 GPX7 GRAMD1A GRAMD1B GRIA1 GRIN2C GRK2 GRM2 GSDMB GSG1L GSTM5P1 GUCA1B GUSBP3 GUSBP8 GVINP1 GYPC GYS2 H2BC27P H2BW2 HACD4 HAND2 HAPLN3
HCG22 HCG4B HCG4P11 HCG4P3 HCG4P5 HCG4P7 HCG4P8 HCLS1 HDAC1P2 HDC HEATR9 HECW1 HEPH HERPUD1 HESX1 HGF HILPDA HIP1 HIVEP1 HIVEP3 HLA-A HLA-B HLA-C HLA-DMA HLA-DMB
HLA-DOA HLA-DPA1 HLA-DPB1 HLA-DPB2 HLA-DQA1 HLA-DQA2 HLA-DQB1 HLA-DQB2 HLA-DRA HLA-DRB1 HLA-DRB2 HLA-DRB3 HLA-DRB4 HLA-DRB5 HLA-DRB6 HLA-DRB8 HLA-DRB9 HLA-E HLA-F HLA-G HLA-J HLA-K HLA-T HLA-W HLF
HMCN1 HMGA1P1 HMGA1P5 HMGA1P8 HMGB1P20 HMGB1P4 HMGB3P22 HMGB3P4 HMGN1P28 HMGN1P35 HMGN2P15 HMGN2P18 HMGN2P28 HMGN2P3 HMGN2P31 HMGN2P32 HMGN2P36 HMGN2P40 HMGN2P5 HMGN2P6 HMSD HNRNPA1L3 HNRNPA1P1 HNRNPA1P10 HNRNPA1P12
HNRNPA1P19 HNRNPA1P2 HNRNPA1P20 HNRNPA1P21 HNRNPA1P22 HNRNPA1P25 HNRNPA1P27 HNRNPA1P28 HNRNPA1P32 HNRNPA1P34 HNRNPA1P35 HNRNPA1P36 HNRNPA1P37 HNRNPA1P38 HNRNPA1P41 HNRNPA1P42 HNRNPA1P44 HNRNPA1P46 HNRNPA1P5 HNRNPA1P50 HNRNPA1P51 HNRNPA1P52 HNRNPA1P53 HNRNPA1P55 HNRNPA1P57
HNRNPA1P6 HNRNPA1P60 HNRNPA1P62 HNRNPA1P64 HNRNPA1P66 HNRNPA1P69 HNRNPA1P70 HNRNPA1P8 HNRNPA1P9 HNRNPA3P1 HNRNPA3P15 HNRNPA3P4 HNRNPA3P7 HNRNPA3P8 HNRNPCL1 HNRNPCL2 HNRNPCP1 HNRNPCP10 HNRNPCP3 HNRNPCP8 HNRNPCP9 HNRNPFP1 HNRNPH1P1 HNRNPKP1 HNRNPMP1
HNRNPUP1 HOXA7 HOXC4 HPDL HSD17B1P1 HSD17B8 HSF4 HSH2D HSP90AB2P HSP90AB3P HSPA1L HSPA6 HSPA7 HSPA8P1 HSPA8P5 HSPA8P6 HSPA8P8 HSPA8P9 HSPA9P1 HSPB1P2 HSPB7 HSPD1P6 HSPE1P26 HSPE1P3 HSPE1P4
HTR2A ICAM2 ICAM3 ICAM5 ICOSLG IER5 IFIT1P1 IFITM4P IGBP1P3 IGF2 IGHD IGHM IGHV3-53 IGKC IGKV1OR-3 IGLL3P IGLVIVOR22-1 IGSF9B IKBKB IKBKGP1 IKZF1 IKZF3 IL10RA IL11RA IL12RB2
IL13 IL16 IL17C IL17RB IL1B IL21R IL22 IL23R IL26 IL27RA IL2RA IL2RB IL2RG IL36G IL3RA IL4I1 IL6R IL7 IL9 IL9R ILDR1 ILDR2 ILF2P2 IMPDH1P10 ING1
INHBC INPP5D INS-IGF2 INSC IPCEF1 IQCJ-SCHIP1 IRAG2 IRAK3 IRF4 IRF5 ITGAL ITGAM ITGAX ITGB1BP2 ITGB2 ITGB3 ITGB7 ITGBL1 ITK ITM2BP1 ITPKA ITPRIPL1 IZUMO4 JAK3 JAKMIP1
JAKMIP2 JAM2 JAML JARID2 JCAD JDP2 JPH4 JSRP1 JUNB JUND KBTBD11 KCNAB2 KCNAB3 KCNC3 KCND1 KCNH3 KCNH4 KCNIP2 KCNJ1 KCNJ5 KCNJ9 KCNK10 KCNK13 KCNK5 KCNK9
KCNMA1 KCNN3 KCNN4 KCNQ3 KCNQ5 KCTD19 KCTD9P1 KDM3A KDM4B KDM5D KIAA0319 KIF21B KIF26B KIF5C KIF7 KL KLF7P1 KLHDC7B KLHDC9 KLHL10 KLHL25 KLHL6 KLK1 KMT2A KMT2C
KNDC1 KRABD3 KREMEN2 KRT17P2 KRT18P4 KRT7 KRT83 KRT86 KRT87P KRT8P13 KRT8P15 KRT8P18 KRT8P30 KRT8P33 KRT8P34 KRT8P39 KRT8P9 KSR1 LAG3 LAGE3P1 LAIR2 LAMA1 LAP3P2 LAPTM5 LARGE1
LARP6 LAT LAX1 LBH LCE1B LCE1C LCE1E LCE3D LCE3E LCN10 LCN6 LCP1 LCP2 LCT LDHAP1 LDHAP2 LDHAP3 LDHAP5 LDHAP7 LDLRAD4 LEF1 LFNG LHX2 LIF LIG1
LIM2 LIMD2 LINC00265-2P LMAN1L LMCD1 LMLN LMNTD2 LORICRIN LOXL3 LPAR2 LPO LPXN LRG1 LRIG1 LRP1 LRP2 LRP4 LRP5L LRRC26 LRRC37A4P LRRC49 LRRC4B LRRC75B LRRN1 LRTM2
LSP1 LTA LTF LY6G5C LY75 LY75-CD302 MAF MAGEH1 MAL MAMDC4 MAOB MAP1LC3B2 MAP3K14 MAP3K7CL MAP4K1 MAPK10 MAPK13 MAPK8IP3 MAPKBP1 MAPT MARK2P9 MATCAP1 MATN4 MB21D2 MBOAT1
MCF2L2 MCM5 MCOLN2 MDFIC MDGA1 ME2P1 MED12L MEI1 MEIG1 MEMO1P1 MEOX1 MESP2 MFNG MFSD2A MGRN1 MICAL2 MICAL3 MIDEAS MIR1199 MKNK2 MMP25 MMP9 MNMIP1 MNX1 MOB3A
MORF4L1P4 MPHOSPH8 MPO MRLN MRPL37P1 MRPL3P1 MRPL50P2 MRPS31P2 MS4A4E MS4A5 MSC MSH5-SAPCD1 MSI1 MSL3 MSNP1 MSRA MST1 MT1A MT2A MT3 MTATP6P15 MTCO1P15 MTCO1P18 MTCO1P2 MTCO1P22
MTCO1P24 MTCO1P40 MTCO1P42 MTCO1P53 MTCO3P22 MTCYBP21 MTERF4 MTND1P22 MTND1P9 MTND2P24 MTND4LP30 MTND4P12 MTND4P35 MTND5P1 MTND5P10 MTND5P12 MTND6P19 MTND6P3 MTND6P4 MTUS2 MUC12 MUC5AC MYB MYBPC2 MYCN
MYH10 MYL12BP2 MYL5 MYO18B MYO1G MYO3A MYO3B MYO7A MYO9A MZT2A N4BP2L1 N4BP3 NAA80 NAB2 NACAP2 NACAP7 NAMPTP1 NAP1L1P1 NAP1L1P2 NAP1L2 NAP1L3 NAP1L4P3 NBEAL1 NBPF13P NBPF17P
NBPF21P NBPF26 NBPF2P NBPF8 NCALD NCAPD2 NCF2 NCF4 NCK2 NCKAP1L NCOR2 NCR2 NCR3 NDE1 NDUFB10P2 NEFL NEK11 NEK6 NEUROG1 NEUROG2 NFAM1 NFATC2 NFKB2 NFKBIA NFKBIE
NFKBIZ NHLRC4 NHSL2 NINJ1 NINJ2 NIPAL2 NISCH NKAIN4 NKG7 NKPD1 NKX2-1 NKX3-2 NKX6-1 NLGN1 NLGN3 NLGN4Y NLRC3 NLRC5 NLRP7 NOL4 NONOP2 NOP53 NOTCH1 NOVA1 NPIPB15
NPM1P21 NPM1P23 NPM1P33 NPM1P38 NR4A1 NR5A1 NRGN NRN1 NRROS NTF4 NTN5 NTRK2 NUDT18 NUS1P1 NUTM1 NUTM2G OACYLP OBSCN ODAD1 ODF1 OGDHL OLIG1 OLIG2 OLIG3 OPTN
OR10A2 OR10A4 OR10A5 OR10AD1 OR13E1P OR1F12P OR2AG1 OR2AG2 OR2AT1P OR2D2 OR2D3 OR4F4 OR4F5 OR4G11P OR4G4P OR52B3P OR5K2 OR6A2 OR6L2P OR6S1 OR7E108P OR7E110P OR7E115P OR7E117P OR7E126P
OR7E128P OR7E145P OR7E1P OR7E39P OR7E7P OR7E83P OSM OTOP3 OTP OTUD7A OXCT2 OXCT2P1 P2RX1 P2RX5 P2RY4 P2RY8 PA2G4P1 PA2G4P4 PABPC1L PABPC1P1 PABPC1P10 PABPC1P2 PABPC1P4 PABPC3 PADI6
PAG1 PAGE5 PAICSP3 PAICSP5 PAICSP6 PAIP1P1 PANX2 PAQR6 PARD6G PARP10 PARP16 PARP1P1 PARP3 PARP4P2 PARVB PASK PATL2 PAX2 PBX2P1 PBX4 PCBP2P1 PCK2 PCP2 PDE1B PDE4A
PDE4B PDGFRL PDLIM1P1 PDPK1 PDPK2P PEBP1P2 PEBP4 PFKFB1 PFKFB4 PFKL PFN1P1 PGAM1P12 PGAM1P4 PGAP1 PGK1P2 PGK2 PGLYRP1 PGLYRP3 PGLYRP4 PHACTR2P1 PHB1P15 PHB1P18 PHF21B PHF5AP1 PHF7
PHGR1 PHKA1P1 PHPT1 PIANP PIEZO2 PIGHP1 PIK3C2B PIK3CD PIK3R6 PIM2 PIN4P1 PINLYP PKIA PKM PKMP1 PKMP2 PKMP3 PKMP4 PKMP5 PKP4P1 PLA1A PLA2G2C PLA2G2F PLA2G4D PLA2G6
PLAGL1 PLB1 PLCB2 PLEK PLEKHA2 PLEKHA3P1 PLEKHA7 PLEKHG4 PLEKHO1 PLK3 PLPPR4 PLXNA3 PLXNC1 PMS2P10 PMS2P3 PMS2P5 PNPLA1 PNPLA7 POFUT4 POLH POLR2A POM121B POM121C POM121L6P POPDC2
POU2F2 POU3F1 POU5F1 POU5F1B POU5F1P3 POU5F1P4 PPAN-P2RY11 PPFIA4 PPIAP22 PPIAP29 PPIEL PPM1M PPP1R11P1 PPP1R14BP3 PPP1R26P1 PPP1R2P1 PPP4R1L PRADC1P1 PRDM1 PRDM13 PRDM15 PRDX2P1 PRDX2P4 PRDX3P4 PRELID2P1
PRICKLE2 PRICKLE3 PRKAG2 PRKCD PRKCQ PRKY PROK2 PRPH PRR25 PRR5 PRRT3 PRSS33 PRSS50 PSD PSD4 PSMA3P1 PSMA6P1 PSMB10 PSMB8 PSMB9 PSMD4P1 PSPC1P1 PSPC1P2 PSPHP1 PSTPIP1
PTCH1 PTCHD3P2 PTGDR PTGER4 PTGS1 PTK2B PTMAP1 PTMAP2 PTMAP4 PTMAP8 PTPN18 PTPN20CP PTPN7 PTPRC PTPRD PTPRE PTPRN PTPRN2 PTPRO PTPRVP PUDPP2 PXYLP1 PYROXD2 PZP2P RAB33A
RAB39B RAB40AL RAB43P1 RAB44 RAB5B RABGAP1L RABGEF1 RAC2 RANP8 RAPGEF3 RARA RARRES2P1 RARRES2P2 RASA4 RASA4B RASA4CP RASAL3 RASD2 RASGRP1 RASGRP2 RASGRP4 RASSF2 RASSF5 RBAK-RBAKDN RBFOX1
RBM17P4 RBM22P4 RBM33 RBMS1P1 RBMXP2 RBMXP4 RBPJL RBPMS2P1 RCSD1 REEP2 REL RELB RFTN1 RFX2 RGS1 RGS13 RGS6 RHOT1P3 RIMKLA RIMKLBP1 RIN3 RINL RIPK3 RLBP1 RLIMP1
RNF103-CHMP3 RNF114 RNF223 RNFT1P3 RNGTTP1 ROPN1B RORA RORB RPEP4 RPL10AP1 RPL10AP2 RPL10AP3 RPL10AP5 RPL10AP6 RPL10P3 RPL11P5 RPL12P10 RPL12P11 RPL12P12 RPL12P13 RPL12P15 RPL12P17 RPL12P18 RPL12P2 RPL12P20
RPL12P25 RPL12P26 RPL12P29 RPL12P30 RPL12P32 RPL12P33 RPL12P38 RPL12P39 RPL12P41 RPL12P42 RPL12P7 RPL12P9 RPL13AP17 RPL13AP2 RPL13AP20 RPL13AP23 RPL13AP25 RPL13AP3 RPL13AP5 RPL13AP6 RPL13P RPL13P2 RPL13P6 RPL14P3 RPL14P5
RPL15P1 RPL15P18 RPL15P21 RPL15P3 RPL17P1 RPL17P11 RPL17P25 RPL17P37 RPL17P41 RPL17P43 RPL17P44 RPL17P51 RPL18AP15 RPL18AP16 RPL18AP2 RPL18AP3 RPL18AP7 RPL18P10 RPL18P11 RPL19P11 RPL19P13 RPL19P20 RPL19P21 RPL21P103 RPL21P119
RPL21P12 RPL21P123 RPL21P67 RPL22P19 RPL23AP14 RPL23AP19 RPL23AP22 RPL23AP24 RPL23AP29 RPL23AP3 RPL23AP30 RPL23AP31 RPL23AP35 RPL23AP37 RPL23AP41 RPL23AP43 RPL23AP44 RPL23AP49 RPL23AP57 RPL23AP69 RPL23AP73 RPL23AP75 RPL23AP77 RPL23AP83 RPL23AP85
RPL23AP86 RPL23AP91 RPL23AP96 RPL23AP97 RPL24P4 RPL24P7 RPL26P3 RPL26P37 RPL27AP RPL27AP5 RPL27AP8 RPL28 RPL29P2 RPL29P23 RPL29P28 RPL29P3 RPL29P30 RPL3 RPL30P14 RPL30P4 RPL30P7 RPL31P35 RPL32P1 RPL32P28 RPL32P3
RPL35AP21 RPL35P1 RPL35P3 RPL35P4 RPL35P8 RPL35P9 RPL36AP10 RPL36AP13 RPL36AP21 RPL36AP26 RPL36AP39 RPL36AP40 RPL36AP41 RPL36AP43 RPL36AP51 RPL36AP53 RPL36AP55 RPL37P1 RPL37P2 RPL38P4 RPL3P1 RPL3P11 RPL3P12 RPL3P3 RPL3P5
RPL3P6 RPL3P7 RPL3P8 RPL3P9 RPL4P2 RPL4P3 RPL4P4 RPL5P1 RPL5P10 RPL5P11 RPL5P12 RPL5P14 RPL5P17 RPL5P22 RPL5P23 RPL5P24 RPL5P25 RPL5P27 RPL5P29 RPL5P3 RPL5P32 RPL5P35 RPL5P6 RPL6P27 RPL6P29
RPL6P30 RPL7AP10 RPL7AP11 RPL7AP14 RPL7AP2 RPL7AP25 RPL7AP26 RPL7AP3 RPL7AP30 RPL7AP31 RPL7AP33 RPL7AP38 RPL7AP4 RPL7AP57 RPL7AP58 RPL7AP6 RPL7AP60 RPL7AP66 RPL7AP69 RPL7AP7 RPL7AP8 RPL7P10 RPL7P13 RPL7P20 RPL7P26
RPL7P27 RPL7P32 RPL7P33 RPL7P36 RPL7P38 RPL7P42 RPL7P47 RPL7P49 RPL7P50 RPL7P58 RPL7P59 RPL7P7 RPL7P8 RPL8P2 RPL9P29 RPL9P3 RPL9P31 RPLP0P11 RPLP0P6 RPLP0P7 RPS10P16 RPS10P2 RPS10P3 RPS12P21 RPS12P26
RPS12P5 RPS14P8 RPS15AP1 RPS15AP18 RPS15AP24 RPS15AP32 RPS15AP40 RPS15P5 RPS17P1 RPS17P13 RPS17P2 RPS17P5 RPS17P8 RPS18P12 RPS18P13 RPS18P9 RPS19P1 RPS2 RPS20P22 RPS20P24 RPS20P25 RPS20P32 RPS23P1 RPS24P13 RPS26P11
RPS26P21 RPS26P6 RPS27AP2 RPS27P14 RPS27P25 RPS27P27 RPS2P24 RPS2P28 RPS2P35 RPS2P4 RPS2P44 RPS2P48 RPS2P6 RPS2P7 RPS3AP14 RPS3AP29 RPS3AP33 RPS3AP43 RPS3AP44 RPS3AP47 RPS3AP49 RPS3AP50 RPS3P6 RPS3P7 RPS4XP1
RPS4XP10 RPS4XP11 RPS4XP13 RPS4XP14 RPS4XP15 RPS4XP16 RPS4XP19 RPS4XP2 RPS4XP20 RPS4XP21 RPS4XP3 RPS4XP4 RPS4XP6 RPS4XP7 RPS4XP8 RPS4Y1 RPS4Y2 RPS6P16 RPS6P2 RPS7P14 RPS7P3 RPS7P7 RPS7P8 RPS8P10 RPS8P3
RPS9 RPS9P1 RPSAP1 RPSAP10 RPSAP12 RPSAP15 RPSAP16 RPSAP17 RPSAP18 RPSAP2 RPSAP22 RPSAP28 RPSAP29 RPSAP3 RPSAP31 RPSAP39 RPSAP42 RPSAP47 RPSAP49 RPSAP5 RPSAP50 RPSAP53 RPSAP54 RPSAP57 RPSAP59
RPSAP60 RPSAP61 RPSAP63 RPSAP66 RPSAP7 RPSAP70 RPSAP72 RPSAP8 RRAGD RRN3P2 RRP7BP RSL24D1P8 RTL9 RTP3 RUNX2 RUNX3 RWDD4P2 RXRA RYR1 S100A4 S100A5 S1PR1 S1PR4 SAMD1 SAMD10
SAMD14 SARDH SASH3 SATB2 SAXO4 SCN2B SCN3A SCN4B SCNN1D SCUBE1 SCX SDHAP1 SDHDP2 SEC11B SEC13P1 SEC63P1 SECTM1 SELL SEMA4A SEMA4B SEMA4D SEMA5B SEMA6D SEPTIN3 SEPTIN6
SEPTIN7P9 SERBP1P3 SERBP1P5 SERPINB10 SERPINB2 SETP15 SETP7 SETSIP SF3A3P2 SFI1 SFXN3 SGSM1 SH2D1A SH2D2A SH2D4B SH3BP1 SH3RF2 SH3TC1 SHC4 SHE SHF SHMT1P1 SHMT2 SHOX2 SIGLEC14
SIM1 SINHCAFP1 SKAP1 SLAIN1 SLAMF6 SLAMF7 SLAMF8 SLC17A9 SLC1A4 SLC22A24 SLC22A6 SLC22A8 SLC25A23 SLC25A27 SLC25A29 SLC25A45 SLC25A5P1 SLC25A6 SLC25A6P1 SLC25A6P2 SLC26A10P SLC28A3 SLC34A1 SLC34A3 SLC35G6
SLC37A1 SLC43A3 SLC6A6P1 SLC75A1 SLC9A3 SLC9A5 SLCO2B1 SLFN11 SLIT1 SLX9P1 SMARCA2 SMARCC2 SMIM43 SMIM45 SMPD4P1 SMPD4P2 SMTNL1 SNAP25 SNED1 SNRPCP11 SNRPCP6 SNRPEP4 SNRPFP1 SNURF SNX18P7
SNX25P1 SNX29P1 SOCS5P2 SORD2P SORL1 SOX5 SP140 SPACA3 SPACA4 SPATA3 SPATA31E1 SPDYE10 SPDYE11 SPDYE15 SPDYE7P SPDYE8 SQOR SRCIN1 SREK1IP1 SRGN SRMS SRP68P2 SRPK3 SRSF12 SSH2
SSTR3 ST13P10 ST13P18 ST13P19 ST13P2 ST13P20 ST13P3 ST13P5 ST13P6 ST3GAL1P1 ST6GALNAC4P1 ST8SIA4 STAC STAG3L1 STARD5 STARD8 STARD9 STAT4 STAT5A STAT5B STAT6 STIMATE-MUSTN1 STK10 STK4 STPG3
STRIP2 STX11 STX1B SUCLG2P2 SUDS3P1 SUMO1P4 SUMO2P3 SUSD2 SUSD4 SV2C SYCE1L SYCE2 SYCE3 SYK SYN2 SYNE3 SYNGAP1 SYNGR4 SYT12 SYT3 SYTL1 SYTL3 TAGAP TAGLN2P1 TAMALIN
TAP1 TAPBP TAPBPL TAS2R19 TAS2R31 TBC1D10A TBC1D10C TBC1D22A TBC1D3B TBC1D3C TBC1D3K TBPL2 TBX6 TCAF1P1 TCAF2 TCAF2P1 TCEA1P2 TCF15 TCF19 TCF20 TCF4 TCP11 TDRD10 TECRP2 TEKT5
TENM1 TENM4 TESK2 TESPA1 TET3 TEX13C TEX13D TEX14 TEX21P TEX22 TFEB TGM5 THEM5 THOP1 THRAP3P1 THSD4 TIAM2 TICAM1 TIFAB TIGD4 TIGIT TIMCCP1 TIPE2 TLCD3B TLE6
TLL2 TMCC3 TMED10P2 TMEM106A TMEM114 TMEM130 TMEM14DP TMEM151B TMEM229B TMEM44 TMEM63C TMEM8B TMEM92 TMPRSS6 TNF TNFAIP3 TNFRSF13C TNFRSF14 TNFRSF18 TNFRSF1B TNFRSF4 TNFRSF8 TNFSF11 TNFSF12 TNFSF14
TNFSF8 TNFSF9 TNIP1 TNIP3 TNNT3 TOMM20P2 TOMM20P4 TOP3BP1 TP53BP1 TP63 TP73 TPBGL TPCN2 TPI1P1 TPI1P3 TPI1P4 TPM3P1 TPM3P9 TPRG1 TPT1P10 TPT1P11 TPT1P14 TPT1P2 TPT1P4 TPT1P6
TPT1P9 TPTE2 TRAC TRAF1 TRAF3 TRAF3IP3 TRAF5 TRAV8-6 TRBC2 TRBV7-3 TRBV8-2 TRERF1 TREX1 TRGC2 TRGV1 TRGV2 TRGV3 TRGV4 TRGV5 TRGV5P TRGV7 TRGV8 TRIM22 TRIM31 TRIM42
TRIM46 TRIM66 TRIM69 TRIM73 TRIM9 TRIO TRIP10 TRMT112P3 TRPC3 TRPC7 TRPV2 TSC22D4 TSHR TSPAN11 TSPAN18 TSPAN32 TSPO2 TSPOAP1 TSSK4 TSSK6 TTLL10 TTLL3 TTLL6 TTLL9 TUBA3C
TUBA3GP TUBB4AP1 TUBB8P6 TUBBP10 TUBBP9 TUBG1P TXLNGY TXNP5 TYK2 UAP1L1 UBA7 UBALD2 UBAP1L UBASH3A UBE2CP2 UBE2CP4 UBE2L4 UBE2SP1 UBL4B UBR5 UCN UPF3AP1 UPK1A UPK3BP1 USH2A
USP51 USP8P1 USP9Y UTS2R UTY VAMP1 VASH1 VASH2 VAT1L VAV1 VCAM1 VDAC1P1 VDAC1P4 VDR VGLL3 VLDLR VN1R2 VN2R10P VSIG8 VSTM2A VSTM2B VWA5B2 WARS1 WAS WDFY2
WDR54 WDR90 WDR91 WFDC5 WHRN WIPF1 WNK1 WNT1 WNT10A WNT10B WNT4 WNT6 WSB1 WWC3 WWOX XIRP1 XKR5 XKRX XRCC6P2 XRCC6P3 XRCC6P4 XRCC6P5 YBX1P1 YBX1P10 YBX1P2
YBX1P4 YBX1P6 YEATS2 ZAP70 ZAR1L ZBED2 ZBTB25 ZBTB32 ZC3H12A ZC3H12C ZC3H12D ZDBF2 ZDHHC11 ZDHHC11B ZDHHC18 ZDHHC22 ZDHHC23 ZFP91-CNTF ZFP92 ZFY ZMYND10 ZNF322P1 ZNF395 ZNF423 ZNF439
ZNF491 ZNF532 ZNF558 ZNF563 ZNF610 ZNF671 ZNF692 ZNF710 ZNF737 ZNF767P ZNF785 ZNF788P ZNF80 ZNF816-ZNF321P ZNF821 ZNF862 ZNFX1 ZP2 ZPLD1 ZSCAN2

Gene set: MT4
